HCC827 Nuclear Unclassified 30609389
Homo sapiens, Enrichr library SubCell BarCode

Set type: proteins located in a subcellular compartment
Resource: http://www.subcellbarcode.org/

Genes (449):
ZNF524, KMT5A, KDM5A, SPOPL, MED10, EED, BYSL, PHC1, SGO1, SMARCB1, ZSCAN25, RHPN1, SNRPB2, ZNF182, IK, BRWD3, PNO1, YY1AP1, RBM4B, ZNF814, CPEB4, EFTUD2, SMARCC2, CPSF1, SS18L1,
PALB2, BICRAL, MAGEF1, NUP155, SIN3B, SENP7, RPP14, INO80D, CLK4, FUBP3, RPSA, SNRPE, ZNF445, CPB2, NFIC, NOP16, IMP3, RING1, POLR2D, EIF3M, MEX3A, BMAL1, HPD, SMARCA2, FOSB,
WDR89, ZSWIM9, PKP2, SCAI, REPIN1, ZNF740, ZNF506, DDX41, UTP23, MED19, DHX9, TAF9B, POLR1F, KDM6B, FBXW7, CCDC12, HIRA, SMU1, PHF1, RBM5, HES1, THOC1, ZNF20, PHF11, ZNF480,
ZNF43, SCAND3, H1-6, RGS7, KANSL3, UTP6, ZNF165, ZNF772, FBXL14, CRNKL1, H1-4, SNRNP27, MAN2B1, SRSF12, PELP1, BRPF1, TNRC6B, C19orf38, KANSL2, PUM1, TEAD1, SMNDC1, IGFBP1, MKRN2, NUFIP2,
ZCCHC9, NFE2L2, POLR2B, LSM10, SCAPER, REV1, KDM7A, RUNX1, DDX24, DPYSL5, TNRC18, SP140L, SLC26A1, CCDC71, NUP133, CHD7, SLF1, NUP54, NUP62, FBXO11, CENPH, NEIL1, NOLC1, TRPM2, LSM2,
EXO1, SYNE1, H2AC21, LMNB2, CHAF1B, POLR2K, KMT5B, PPP1R9A, GKAP1, INTS10, ZNF845, DHX15, ONECUT2, OTX1, SUPT16H, PHF8, RBM14, MAP9, ZKSCAN1, UBN2, LRRC28, NUMA1, SMARCD3, DDX17, ATRIP,
ZNF117, WDR5B, CCDC150, CMC4, SNIP1, TPRA1, NUP85, GGNBP2, RFX3, ZSCAN5A, WDR33, PWP1, TINF2, NAA38, C5orf24, BUD31, NABP1, MAFF, CPSF3, ALYREF, BRPF3, LSM4, ZMAT2, TMPO, SNRPA,
HNRNPF, MAGI1, KAT2A, SNAPC1, IMP4, LLPH, ZNF140, TM7SF2, CLOCK, POLR3H, ZNF518A, KIF2A, MIOS, MCM10, LEMD3, SCAF11, NUP188, MMP10, PRPF38A, CCNC, INO80E, SREK1IP1, EZH2, EDC4, MRTO4,
AKAP17A, TTC3, MAD2L2, POLR1C, POLDIP3, WDR12, ATF3, MAK16, TCF7L2, CEBPG, ZNF518B, INTS12, MYEF2, MTA2, MPHOSPH8, TIGD2, KMT2A, NSD2, STK40, MED17, RBMXL1, NUP107, RBM22, ZNF219, CASZ1,
ZNF555, ARID5B, SMARCA5, NUP214, INTS6L, NCBP3, MED30, ZNF724, SNRPD1, ZBTB39, LNX1, ZNF691, TEAD3, SAP30, BHLHA15, HOXC10, CCNL1, TPX2, MLLT10, FBLL1, ZNF24, INTS14, CREB5, ZBTB26, BCLAF3,
C1D, RREB1, ZNF160, RPLP1, PIGR, ENY2, SYNE4, SMARCA1, GTF3C4, SSRP1, SNRPF, EMSY, SNRNP40, NKX2-1, RLIM, CLK3, PRP4K, NUP88, SYNPO, POLR1D, TPP2, NFIX, MED27, DAXX, TRA2A,
PLBD1, FLYWCH1, ZNF384, ACTR6, ZNF721, AKAP8, AJM1, MED4, FOXA1, KAT5, DHX33, SMPD4, ZNF613, GLE1, RRP9, ZNF35, SERPINB11, ITGB3BP, ZFHX3, LONRF3, EIF3D, PHC3, CDK11A, CCDC59, DDX31,
SOX11, H3-7, FYRD1, GEMIN4, LMNB1, SUN2, MROH2B, CDK10, CCDC110, HOXC11, ZNF684, LRG1, ZNF600, ZNF174, SKI, MED1, TASOR2, BRD9, SVIL, HNRNPA1L2, ING3, SLX4, HNRNPUL2, INTS5, ZNF347,
DEAF1, NUP58, RBPMS2, BRMS1, RYR1, GATAD2B, CHD1, ZFP62, TFPT, NUP98, ASH1L, ZBTB48, FUS, BCLAF1, IDS, SNRPD2, TSR1, TMEM209, C18ORF21, HMGA2, EPHA7, BEND3, NUP42, USP42, ZNF865,
SPOUT1, HMGA1, KAT7, ZNF197, KPRP, ENTPD5, POLR1B, XAB2, HP1BP3, DDX47, NLE1, LIMA1, INTS7, BANP, APOBEC3B, GYG1, NPAS2, ZNF460, KLHL15, ZNF354B, SPOP, ARNT, HASPIN, INTS15, HP,
POLR2L, DHX8, COX19, SIPA1L1, ZBTB7B, NUP35, MFAP1, NOM1, PRDM2, ASXL2, ZNF616, SMC5, SYNE3, KLK6, SPEN, POLR2C, KAT8, SENP3, ZGPAT, PHF13, ZNF687, ELF3, CAAP1, BRWD1, CDCA7,
ZNF236, KANSL1, CENPL, ELAVL1, EFEMP1, POU4F2, TNRC6C, ZNF512B, MISP, BAZ1A, RAI1, ESS2, PTBP3, SUZ12, CEBPB, IGFBP6, POLR1A, GATA2, RNF6, KIF18B, CFI, SNRNP35, INTS1, PHF14, THOC7,
KMT5C, INTS9, EIF3H, PPIE, ZBTB17, NEIL2, NRM, CHD4, RFX5, L3MBTL1, XRN2, PPIL2, INTS4, ING4, NUP93, CENPB, ZNF91, NFIB, ZNF32, ZNF416, ZC3H10, CSTF2T, THOC2, CTDSPL2
